Organism: Homo sapiens
Source: TargetScanHuman 8.0
Method: default predictions from seed matches in 3' UTRs; a lower score predicts stronger repression

Cumulative weighted context++ score -0.4 or lower (112):
- ABHD2 (abhydrolase domain containing 2, acylglycerol lipase)
- ADPGK (ADP dependent glucokinase)
- ANKRD29 (ankyrin repeat domain 29)
- ANXA2 (annexin A2)
- AP1G1 (adaptor related protein complex 1 subunit gamma 1)
- ARCN1 (archain 1 coat protein complex I subunit delta)
- ARPC3 (actin related protein 2/3 complex subunit 3)
- ASH2L (ASH2 like, histone lysine methyltransferase complex subunit)
- AZIN1 (antizyme inhibitor 1)
- BDNF (brain derived neurotrophic factor)
- BSCL2 (BSCL2 lipid droplet biogenesis associated, seipin)
- C2orf69 (chromosome 2 open reading frame 69)
- C9orf152 (chromosome 9 open reading frame 152)
- CAAP1 (caspase activity and apoptosis inhibitor 1)
- CCND2 (cyclin D2)
- CCSAP (centriole, cilia and spindle associated protein)
- CDC42SE1 (CDC42 small effector 1)
- CDK14 (cyclin dependent kinase 14)
- CDON (cell adhesion associated, oncogene regulated)
- CHSY1 (chondroitin sulfate synthase 1)
- CITED2 (Cbp/p300 interacting transactivator with ED-rich tail 2)
- CLTC (clathrin heavy chain)
- CNN3 (calponin 3)
- CORO1C (coronin 1C)
- CPED1 (cadherin like and PC-esterase domain containing 1)
- DDX5 (DEAD-box helicase 5)
- E2F5 (E2F transcription factor 5)
- EBPL (EBP like)
- EDN1 (endothelin 1)
- EIF1AX (eukaryotic translation initiation factor 1A X-linked)
- ERMP1 (endoplasmic reticulum metallopeptidase 1)
- FBXL14 (F-box and leucine rich repeat protein 14)
- G6PD (glucose-6-phosphate dehydrogenase)
- GCH1 (GTP cyclohydrolase 1)
- GJA1 (gap junction protein alpha 1)
- GLCCI1 (glucocorticoid induced 1)
- GPD2 (glycerol-3-phosphate dehydrogenase 2)
- GPR137C (G protein-coupled receptor 137C)
- GPR6 (G protein-coupled receptor 6)
- HACD3 (3-hydroxyacyl-CoA dehydratase 3)
- HIGD1A (HIG1 hypoxia inducible domain family member 1A)
- HNRNPU (heterogeneous nuclear ribonucleoprotein U)
- HOXB4 (homeobox B4)
- IGF1 (insulin like growth factor 1)
- KCNIP3 (potassium voltage-gated channel interacting protein 3)
- LASP1 (LIM and SH3 protein 1)
- MAB21L1 (mab-21 like 1)
- MAL2 (mal, T cell differentiation protein 2)
- MAN1C1 (mannosidase alpha class 1C member 1)
- MIPOL1 (mirror-image polydactyly 1)
- MMD (monocyte to macrophage differentiation associated)
- MMD2 (monocyte to macrophage differentiation associated 2)
- MSANTD2 (Myb/SANT DNA binding domain containing 2)
- MXD1 (MAX dimerization protein 1)
- NANP (N-acetylneuraminic acid phosphatase)
- NDRG3 (NDRG family member 3)
- NFATC2 (nuclear factor of activated T cells 2)
- NUCLEOLIN (nucleolin multifunctional protein)
- NXT2 (nuclear transport factor 2 like export factor 2)
- PAX3 (paired box 3)
- PAX7 (paired box 7)
- PDCD10 (programmed cell death 10)
- PDE7A (phosphodiesterase 7A)
- PGD (phosphogluconate dehydrogenase)
- PIGF (phosphatidylinositol glycan anchor biosynthesis class F)
- PIRT (phosphoinositide interacting regulator of transient receptor potential channels)
- PLPPR4 (phospholipid phosphatase related 4)
- POGK (pogo transposable element derived with KRAB domain)
- PPIB (peptidylprolyl isomerase B)
- RAB43 (RAB43, member RAS oncogene family)
- RAB5A (RAB5A, member RAS oncogene family)
- RABEPK (Rab9 effector protein with kelch motifs)
- RABGAP1L (RAB GTPase activating protein 1 like)
- RASA1 (RAS p21 protein activator 1)
- RIMOC1 (RAB7A interacting MON1-CCZ1 complex subunit 1)
- RIT2 (Ras like without CAAX 2)
- RNF138 (ring finger protein 138)
- SEC23B (SEC23 homolog B, COPII component)
- SEPTIN2 (septin 2)
- SERP1 (stress associated endoplasmic reticulum protein 1)
- SH3BGRL3 (SH3 domain binding glutamate rich protein like 3)
- SLC10A7 (solute carrier family 10 member 7)
- SLC25A30 (solute carrier family 25 member 30)
- SLC44A1 (solute carrier family 44 member 1)
- SMARCB1 (SWI/SNF related BAF chromatin remodeling complex subunit B1)
- SMIM14 (small integral membrane protein 14)
- SPRED1 (sprouty related EVH1 domain containing 1)
- SRI (sorcin)
- SRPK2 (SRSF protein kinase 2)
- SRSF9 (serine and arginine rich splicing factor 9)
- TACR1 (tachykinin receptor 1)
- TAGLN2 (transgelin 2)
- TDP1 (tyrosyl-DNA phosphodiesterase 1)
- TIMP3 (TIMP metallopeptidase inhibitor 3)
- TMEM178A (transmembrane protein 178A)
- TMEM243 (transmembrane protein 243)
- TMSB4X (thymosin beta 4 X-linked)
- TNKS2 (tankyrase 2)
- TPM3 (tropomyosin 3)
- TPM4 (tropomyosin 4)
- TRIM2 (tripartite motif containing 2)
- TSPAN4 (tetraspanin 4)
- TTR (transthyretin)
- TWF1 (twinfilin actin binding protein 1)
- UNC119B (unc-119 lipid binding chaperone B)
- UST (uronyl 2-sulfotransferase)
- VAMP2 (vesicle associated membrane protein 2)
- VAMP4 (vesicle associated membrane protein 4)
- WDR48 (WD repeat domain 48)
- ZFP36L1 (ZFP36 like 1 zinc finger CCCH-type)
- ZNF281 (zinc finger protein 281)
- ZNF580 (zinc finger protein 580)

Score from -0.4 to -0.2 (300):
FNBP1L, TPPP, HSP90B1, SRSF3, SKIDA1, CXCL11, EPB41L4B, BACH2, SOX9, PDCD4, RSBN1, PPP1R3B, ORAI3, PALS1, ZFP36L2, LIN7C, JARID2, POLR3G, ARID2, FLI1, RNF14, STC2, DCAF12L1, GCLC, HS3ST3B1,
CAPZA1, CD164, RSPO3, PDGFA, ZBTB8A, KCNJ2, ATG13, H3-3B, ADGRA3, MAP4K3, RNF141, HDAC4, CAPRIN1, CPLX2, NBEA, SLC29A3, MTX1, EEIG1, SLC71A1, TERF2, SRSF1, EHMT2, NAP1L5, CDK4, SH3BGRL,
MYOCD, METTL23, SLC2A13, ATP6V1A, PPP4R2, KCNA5, UTRN, FUBP1, CCNC, STARD7, YRDC, XPO6, SMAP1, PARVA, BLCAP, HMGN3, RAB11FIP1, CTBP2, ALG11, LRRC59, JUND, NME2, ZC2HC1C, ABCB7, PLEKHO2,
KMT2E, GLS, HNRNPA3, ZNF597, VASP, ZNF148, PIP4P1, NCK2, EAF1, KALRN, PRKCE, ELOF1, CLOCK, FAM91A1, THBS1, SLC39A10, SKIC8, HAND2, KTN1, TMEM135, ZNF26, C10orf126, AKAP12, ZFHX3, ARG2,
DHX15, MYEF2, PLEKHA1, ACAP2, ZBTB21, ACTB, SLC35B3, CEP44, FOSB, CLCN3, KRAS, SACK1A, CALM2, MYLK, SGIP1, CDC42, COL25A1, COL4A3, EIF4E3, NET1, SYT1, MON2, SYN3, PHF6, CBL,
ARFIP1, WBP1L, RARB, GCFC2, YWHAQ, SEC61A1, NME1-NME2, AKAP11, FBXW7, POC1B-GALNT4, RFLNB, PIK3C2A, SRGAP2, SLC37A3, SLC24A4, RNF145, ZMAT3, PEA15, RRAGC, SLC35F1, TKT, MEOX2, AIF1L, PTMA, ENY2,
CXCR4, FGF17, PTPRG, ZNF280C, BPNT1, ARF3, ANP32E, FAM107B, SP2, STX6, RSBN1L, MXD4, ZNF24, YWHAZ, RYBP, RRBP1, ISY1-RAB43, NECTIN3, OSTF1, DLG4, TMEM68, MOG, TCF7L2, SFPQ, GADL1,
MECOM, CASK, C2CD5, OTUD5, MBLAC2, BET1, C1GALT1, SNAP25, TIGD6, SLC6A13, MEIS1, HSPE1, SELENOT, PRKACB, PDIK1L, TRAPPC14, FBXO33, TBC1D15, LMBR1, TGIF1, SLC25A22, SH3GL1, ARHGAP21, H3-5, BRI3BP,
HCN1, KLF4, DGKE, FZD7, BAG4, MPZL1, DGKH, MTSS1, MCTP1, NALF1, ANXA4, TNPO2, PFN2, HSPD1, PXYLP1, CERT1, SNAI2, NR1H3, KANK4, CREBL2, DGKZ, TGIF2, LCOR, EYA4, MIER1,
PTBP1, BTAF1, HMGN1, PPP4R3B, RAP1B, AXL, NDFIP2, MPZ, LRRC8A, OTX2, ELMO1, KLHL5, NFATC3, RP5-850E9.3, VPS45, EMX2, ELF1, CPEB1, FN1, PHAX, PDE12, NR4A2, CTTNBP2NL, HELZ2, THAP12,
CERS2, STX12, HACE1, ASPH, ETS1, NECAB1, TPK1, YPEL2, SDCBP, EIF1AD, NINJ1, ANP32B, OSBPL7, POTEI, GDF6, SNX2, USP33, MET, MOB3C, TMCC1, PICALM, LRCH1, AP1S1, WDR1, SLC39A9,
PTPRS, SEC62, SLC25A25, TMX1, SLC45A4, ZNF800, ADAM12, NETO1, SLC8A1, TRANK1, SLC35B4, WBP2, UBE2H, SEC63, MATR3, ANKRD34B, UBR5, ACER2, PCDH17, NAB1, KIF2A, MINDY2, HNRNPK, EIF4E, RNF111

Score weaker than -0.2, or not scored (484):
SMAD2, LRRC57, COL19A1, PTPN1, ASXL2, VGLL4, MYO1E, MAPK1, TAL1, SLC38A2, ALX1, BMPR1B, HEYL, DSE, SPEG, KAT7, GNPTAB, SRRM4, MOB1A, ATXN2, ZNF827, PPM1H, CAPN5, PLXNA4, HSPB3,
RBM27, GPRIN3, CYB5B, AC129492.6, UBQLN1, NCOA3, HMGCR, PURB, RORA, BMAL1, LETM1, GLYR1, RIMS4, CASKIN2, SNX33, TENT5C, TNPO1, HIPK2, EML3, FBXO22, DPH1, FBXO30, KHSRP, VKORC1L1, TECPR2,
ZNF217, SFRP1, ATP1B4, SYNCRIP, GPR85, CREM, AGO3, CAND1, SLC30A9, KIAA0040, PEX2, TRIM55, TMEM259, NADK, QKI, DICER1, ZZZ3, PANK3, NFAT5, MAP4K2, GDAP1L1, NCBP1, CCND1, CDR1, PAX5,
HNRNPA1, KLHL26, MAP3K1, VAT1, KCTD10, C2orf68, CREB5, AMOT, ADAMTSL3, ROR1, NUDT21, FAF2, BSN, ANKRD10, GAK, TRIM44, G3BP2, WNT3, ANKRD23, FGD4, BCL2L2, LONRF3, TOMM70, CFDP1, TLK2,
IL1RAPL1, DLG2, CRISPLD2, QTMAN, FNDC3A, ATXN1L, VAPA, DGKG, DDX3Y, SMYD4, PSEN1, NMT2, SEC22C, RAP1A, WIPF2, RNGTT, DNMT3A, SUZ12, SMARCC1, TEX2, RAD54L2, PTPN2, ABL2, WASL, SEMA5A,
POTEM, FRS2, UBN2, PGAM1, BCLAF3, SLC7A11, HIVEP3, POTEF, TMEM120B, MBTD1, GOSR1, PLCG1, PNP, GIT1, JOSD1, ZMYND8, SLC8A2, ATF2, ASXL3, ZNF146, UBE2R2, ARHGAP31, MNT, GALNT4, ZC3H7B,
ZFP91, BICD1, PEX26, FZD4, CELSR3, NAALADL1, CDK9, CAMK1D, HIC2, DNAJC5, HIF1AN, SP1, NSD1, DBP, KAT6A, PPM1L, ARHGEF3, BLTP3B, PHC2, RELCH, VPS53, ATP6V0A1, NOL4L, MARCKS, RALGAPA1,
ZDHHC14, CALM1, ELOVL6, STK35, NEDD4L, GTF2B, IPMK, MPP7, TTC3, IPO8, BMF, LARP4, STK39, DNAJC13, SMG7, CRIM1, TSPAN9, GPR158, GLCE, DDX17, RNF213, SLC27A4, RAE1, NT5C2, MAGI2,
SH3PXD2B, SOX6, ZBTB4, HIVEP2, HP1BP3, CDK6, NRP1, MIMS2, CHST11, RACK1, ZMYND11, TCF23, STAG2, ARPC1A, EPB41L2, SLC31A1, UBE2QL1, MAPK3, GXYLT1, PTPN4, GRK3, RETREG2, ZMAT2, DAAM1, ANKRD13C,
CD2AP, ENTPD7, DCP2, TMEM72, SPTLC3, IGFBP4, MRAS, TFE3, OSBPL8, DMPK, TRPS1, PPTC7, HIPK3, AMOTL2, RTN3, MRTFB, NUP50, MAML2, GOLPH3, ZNF652, TBC1D5, HYCC1, SLC16A3, SRXN1, FANCD2,
RNF157, ATXN7L1, HNF4A, GUF1, HECW2, ADAR, POTEG, ATP6V1B2, THRB, DIP2A, ATG3, BCL11B, TRIM27, COIL, TRIP11, RNF150, TGFBR3, PPP2R5A, GNPNAT1, DNAJC30, FAM168B, KNOP1, MYO18A, FUBP3, NDST1,
MR1, RNF40, RCAN2, OSBP, ARHGEF18, WIPI2, ARIH1, ZBTB7A, KAT6B, SAMD8, MYO9A, SPATS2L, NPAS3, FBXL20, RAPGEF2, PRKCI, GNE, ATG14, IL6ST, FAM168A, RNF38, KCNJ15, KCTD13, PYGO2, TMT1A,
ZNF236, ISL2, ARL10, NR4A3, NAMPT, MED14, RGP1, SULF1, JCAD, ECM2, GBX2, PFKFB2, CBX8, NGFR, SEMA6D, PTGR3, BCL7A, SCD, ARAP1, EEF2K, MAPKBP1, DONSON, DLG1, SMIM2, AVL9,
SMG1, PTAR1, CA8, ARF4, IGFBP5, CBX6, ASH1L, CA12, PPP1R9A, ASB15, RAD51L3-RFFL, OLFML2A, LRATD1, KDELR2, EPC1, RBM26, CDK8, KCND3, MAP1A, SLC35A3, CCDC149, PWWP3B, RUNX1, GAREM1, CT62,
FOXP1, WDR6, NCOA1, ZC3HAV1, CNKSR3, PAPOLG, MTMR12, CTNND2, ZNF639, UNC50, ABCA1, GUCY1A2, KLHL15, NAALADL2, GNAQ, TMEM98, SLC6A20, UBN1, PLEKHM1, G3BP1, RRAGD, WT1, CENPP, G2E3, ZIC4,
LEF1, DBNL, EML4, ITGB1BP1, AP3D1, SLC7A6, WDR12, NKAPD1, SLC15A2, SAFB2, ACVR2B, TXLNG, TRHDE, PEAK1, ARK2C, PTPRA, RNF44, ANKRD13A, TBX18, METTL27, STUM, PAFAH1B1, SOX5, PHKG2, TSPYL4,
KDM2B, MGAT5, IRS4, MICOS10, PHLPP2, PAK3, PAX6, EYA3, SIM2, HOXC11, KLF13, ZFHX4, GLIS2, CNOT1, SF3B3, GBA1, EFNB2, RCAN3, CSF1, TMEM200C, KDM5C, SLC44A2, NOTCH3, SLC67A2, GLRA3,
VEGFA, VMP1, NSD3, RFFL, EPB41L1, FNDC3B, SLC5A3, PDRG1, SLC7A2, NRCAM, CPA4, PGR, NRP2, KDSR, DDX3X, PREX1, SLC23A2, AGO1, TEX30, MED1, SLC25A36, KIRREL1, TRA2B, GMFB, RFX3,
PLAG1, FOXD3, GAN, TTPAL, CPSF7, BRIX1, ANKIB1, SLC30A1, YES1, PHF24, NEXMIF, RICTOR, NUCKS1, SLC25A19, WASF2, FRAS1, DNAL1, PIP4K2B, DPM1, SETBP1, VEZF1, C6orf120, PTPRD, RBMXL1, UHMK1,
CNNM2, WNK3, TTC7B, GABBR2, TAOK3, ZBTB6, ABI2, ZNF516, UBE4A

microRNA family: miR-1-3p/206 (seed GGAAUGU)
Members: hsa-miR-1-3p UGGAAUGUAAAGAAGUAUGUAU; hsa-miR-206 UGGAAUGUAAGGAAGUGUGUGG; hsa-miR-613 AGGAAUGUUCCUUCUUUGCC
